Organism: Xenopus tropicalis
Source: Alliance of Genome Resources disease annotations
Evidence codes: IEA electronic annotation

Associated genes (1):
- tubb4a (tubulin beta 4A class IVa): implicated via orthology, IEA based on TUBB4A (Hsa)

Disease: torsion dystonia 4
A dystonia that is characterized by progressive laryngeal and cervical dystonia (onset in the second to third decade of life) followed by involvement of other muscles, such as the neck or limbs that has material basis in autosomal dominant inheritance of heterozygous mutation in the tubulin beta 4A class IVa (TUBB4A) gene on chromosome 19p13.
Identifier: DOID:0090041
Synonyms: dystonia musculorum deformans 4; DYT4; hereditary whispering dysphonia; torsion dystonia 4, autosomal dominant; torsion dystonia 4, autosomal dominant type
Parent terms: is a autosomal dominant disease; is a Voice Disorders; is a Dystonia Musculorum Deformans
